Organism: Homo sapiens
Source: Probes & Drugs

Targets (4):
- GRIA3 (glutamate ionotropic receptor AMPA type subunit 3): biochemical pActivity 4.39
- GRIA4 (glutamate ionotropic receptor AMPA type subunit 4): biochemical pActivity 4.39
- GRIA2 (glutamate ionotropic receptor AMPA type subunit 2): biochemical pActivity 4.39
- GRIA1 (glutamate ionotropic receptor AMPA type subunit 1): biochemical pActivity 4.39

Compound: PD068953
